Organism: Rattus norvegicus
Source: miEAA, GO Annotations indirect mature

microRNAs (8):
- rno-miR-290
- rno-miR-23a-3p
- rno-miR-23b-3p
- rno-let-7d-3p
- rno-miR-324-5p
- rno-miR-382-5p
- rno-miR-328a-3p
- rno-miR-181b-5p

microRNA set: cytoskeleton-dependent cytokinesis (GO:0061640)
